# brain (part 5 of 9)

Organism: Danio rerio
Source: Alliance of Genome Resources curated wild-type expression
Aspect: zebrafish anatomy
Further genes annotated only to more specific terms: 2535

Cavitated compound organ which is comprised of gray and white matter and surrounds the cerebral ventricular system.

Genes expressed here, continued:
- insra: (Adult, RT-PCR) PMID:36659257; (Adult, RT-PCR) PMID:20138234
- insrb: (Adult, RT-PCR) PMID:20138234; (Adult, RT-PCR) PMID:36659257
- ints1: (Hatching:Long-pec, RNA in situ) PMID:30622326
- ints14: (Pharyngula:Prim-5, RNA in situ) PMID:38292235; (Hatching:Long-pec, RNA in situ) PMID:38292235
- irak4: (Adult, RT-PCR) PMID:15829296
- irf4a: (Adult, RT-PCR) PMID:25735871; (Adult, RT-PCR) PMID:27856326
- irf4b: (Adult, RT-PCR) PMID:27856326; (Adult, RT-PCR) PMID:25735871
- irf5: (Adult, RT-PCR) PMID:20637800; (Adult, RT-PCR) PMID:27856326
- irf7: (Adult, RT-PCR) PMID:20637800
- irf8: (Hatching:Long-pec, RT-PCR) PMID:21079149
- irf9: (Larval:Protruding-mouth, RNA in situ) PMID:23458150
- irs1 (insulin receptor substrate 1): (Adult, RT-PCR) PMID:29390112
- irx1a: (Hatching:Long-pec, RNA in situ) PMID:31450023; (Larval:Day 5, RNA in situ) PMID:31450023
- irx1b: (Hatching:Long-pec, RNA in situ) PMID:31450023; (Larval:Day 5, RNA in situ) PMID:31450023
- irx2a: (Pharyngula:High-pec, RNA in situ); (Hatching:Long-pec, RNA in situ)
- irx3a: (Adult, western) PMID:39414090; (Adult, RT-PCR) PMID:39414090; 1 more
- irx4a: (Pharyngula:Prim-5, RNA in situ) PMID:16217788
- irx5a: (Hatching:Long-pec, RNA in situ) PMID:16217788
- irx5b: (Pharyngula:Prim-5, RNA in situ) PMID:16217788
- isca1: (Adult, RT-PCR) PMID:27614751
- isg15: (Larval:Day 5, RT-PCR) PMID:32212285; (Adult, RT-PCR) PMID:32212285
- isl1a (ISL LIM homeobox 1a): (Larval:Protruding-mouth, RNA in situ) PMID:33199730; (Larval:Protruding-mouth, RNA in situ) PMID:29203233; 8 more
- isl2a: (Pharyngula:Prim-5, RNA in situ) PMID:27484901
- islr2: (Pharyngula:Prim-25, RNA in situ) PMID:26492970; (Hatching:Long-pec, RNA in situ) PMID:26492970; 2 more
- ism1: (Adult, RT-PCR) PMID:34302859
- itga6b: (Larval:Day 5, RT-PCR) PMID:38492733
- itgam.1 (integrin, alpha M (complement component 3 receptor 3 subunit), tandem duplicate 1): (Adult, RT-PCR) PMID:32344037
- itgam.2 (integrin, alpha M (complement component 3 receptor 3 subunit), tandem duplicate 2): (Adult, RT-PCR) PMID:31446160
- itgav: (Pharyngula:Prim-5, RNA in situ) PMID:17626277
- itgb1a: (Adult, RT-PCR) PMID:16787535
- itgb1b: (Larval:Protruding-mouth, RNA in situ) PMID:26310270; (Hatching:Long-pec, RNA in situ) PMID:26310270; 1 more
- itgb1b.1: (Adult, RT-PCR) PMID:16787535
- itgb3a: (Larval:Protruding-mouth, RNA in situ) PMID:17626277; (Hatching:Pec-fin, RNA in situ) PMID:17626277
- itgb3b: (Larval:Protruding-mouth, RNA in situ) PMID:17626277; (Pharyngula:Prim-25, RNA in situ) PMID:17626277; 1 more
- itln1: (Adult, RT-PCR) PMID:19100836
- itln3: (Adult, RT-PCR) PMID:19100836
- itln5: (Adult, RT-PCR) PMID:19100836
- itln6: (Adult, RT-PCR) PMID:19100836
- itm2ca: (Pharyngula:High-pec, RNA in situ); (Hatching:Long-pec, RNA in situ); 1 more
- itpr1b: (Adult, RT-PCR) PMID:37065761; (Adult, RNA-seq) PMID:37065761
- itpr2: (Adult, RNA-seq) PMID:37065761; (Adult, RT-PCR) PMID:37065761
- itpr3: (Hatching:Long-pec, RNA in situ) PMID:19320994; (Pharyngula:High-pec, RNA in situ) PMID:19320994; 5 more
- jag2b: (Segmentation:14-19 somites, RNA in situ) PMID:15830385; (Segmentation:10-13 somites, RNA in situ) PMID:15830385
- jak1: (Larval:Days 21-29, RT-PCR) PMID:37183607
- jak2a: (Pharyngula:Prim-5, RNA in situ) PMID:10515866; (Segmentation:20-25 somites, RNA in situ) PMID:10515866
- jak3: (Adult, RT-PCR) PMID:36291730
- jam2a: (Pharyngula:Prim-5, RNA in situ) PMID:22815827
- jam3a: (Pharyngula:Prim-5, RNA in situ) PMID:22815827; (Hatching:Long-pec, RNA in situ) PMID:22815827
- jam3b: (Hatching:Long-pec, RNA in situ); (Pharyngula:Prim-15, RNA in situ); 2 more
- jazf1b: (Larval:Protruding-mouth, RNA in situ) PMID:20816938
- jmjd6: (Pharyngula:Prim-5, RNA in situ) PMID:26924789; (Hatching:Long-pec, RNA in situ) PMID:26924789
- jun: (Adult, RT-PCR) PMID:39931241; (Adult, RT-PCR) PMID:16799861; 3 more
- junba: (Larval:Protruding-mouth, RNA in situ) PMID:20605922; (Hatching:Long-pec, RNA in situ) PMID:20605922
- jund: (Larval:Day 5, RT-PCR) PMID:41186735
- kat2a: (Pharyngula:Prim-25, RNA in situ) PMID:30424580; (Pharyngula:Prim-5, RNA in situ) PMID:30424580
- kat2b: (Pharyngula:Prim-5, RNA in situ) PMID:30424580
- katnal1 (katanin p60 subunit A like 1): (Hatching:Long-pec, RNA in situ); (Pharyngula:High-pec, RNA in situ)
- katnal2: (Pharyngula:Prim-5, RNA in situ) PMID:35955524
- kcna1a: (Adult, RT-PCR) PMID:23384568; (Adult, RT-PCR) PMID:23636770
- kcna1b (potassium voltage-gated channel subfamily A member 1b): (Hatching:Long-pec, RNA in situ) PMID:34558132; (Larval:Protruding-mouth, RNA in situ) PMID:34558132; 1 more
- kcnb1: (Hatching:Long-pec, RNA in situ) PMID:27729411; (Pharyngula:Prim-5, RNA in situ) PMID:27729411
- kcnc1a (potassium voltage-gated channel subfamily C member 1a): (Adult, RNA-seq) PMID:41456616
- kcnh1a: (Adult, RT-PCR) PMID:22927438
- kcnh1b: (Adult, RT-PCR) PMID:22927438
- kcnh2a: (Adult, RT-PCR) PMID:20438705
- kcnh2b: (Adult, RT-PCR) PMID:20438705
- kcnh6a: (Adult, RT-PCR) PMID:20438705
- kcnj10a: (Adult, RT-PCR) PMID:23636770; (Larval:Protruding-mouth, RNA in situ) PMID:34558132; 1 more
- kcnj10b: (Pharyngula:Prim-5, RNA in situ) PMID:34558132; (Larval:Protruding-mouth, RNA in situ) PMID:34558132; 2 more
- kcnj11l: (Hatching:Long-pec, RNA in situ) PMID:34558132; (Pharyngula:Prim-5, RNA in situ) PMID:34558132; 1 more
- kcnj12a: (Larval:Protruding-mouth, RNA in situ) PMID:34558132; (Hatching:Long-pec, RNA in situ) PMID:34558132
- kcnj12b: (Hatching:Long-pec, RNA in situ) PMID:34558132
- kcnj13: (Adult, RT-PCR) PMID:17553638; (Larval:Protruding-mouth, RNA in situ) PMID:34558132
- kcnj14: (Pharyngula:Prim-5, RNA in situ) PMID:34558132; (Larval:Protruding-mouth, RNA in situ) PMID:34558132
- kcnj15: (Pharyngula:Prim-5, RNA in situ) PMID:34558132
- kcnj16a: (Hatching:Long-pec, RNA in situ) PMID:34558132
- kcnj19a: (Larval:Protruding-mouth, RNA in situ) PMID:34558132; (Hatching:Long-pec, RNA in situ) PMID:34558132
- kcnj19b: (Hatching:Long-pec, RNA in situ) PMID:34558132; (Larval:Protruding-mouth, RNA in situ) PMID:34558132
- kcnj1a.1 (potassium inwardly rectifying channel subfamily J member 1a, tandem duplicate 1): (Larval:Protruding-mouth, RNA in situ) PMID:34558132; (Hatching:Long-pec, RNA in situ) PMID:34558132
- kcnj20: (Larval:Protruding-mouth, RNA in situ) PMID:34558132; (Hatching:Long-pec, RNA in situ) PMID:34558132; 1 more
- kcnj2b: (Larval:Protruding-mouth, RNA in situ) PMID:34558132
- kcnj3a: (Larval:Protruding-mouth, RNA in situ) PMID:34558132
- kcnj3b (potassium inwardly rectifying channel subfamily J member 3b): (Larval:Protruding-mouth, RNA in situ) PMID:34558132
- kcnj5: (Pharyngula:Prim-5, RNA in situ) PMID:34558132
- kcnj9: (Hatching:Long-pec, RNA in situ) PMID:34558132; (Larval:Protruding-mouth, RNA in situ) PMID:34558132
- kcnk10a: (Larval:Protruding-mouth, RNA in situ) PMID:21963410
- kcnk13a: (Adult, RT-PCR) PMID:30472253
- kcnk13b: (Adult, RT-PCR) PMID:30472253
- kcnk17: (Adult, RT-PCR) PMID:29753045
- kcnk18: (Hatching:Long-pec, RNA in situ) PMID:24311292; (Larval:Protruding-mouth, RNA in situ) PMID:24311292
- kcnk1a: (Larval:Protruding-mouth, RNA in situ) PMID:27103460
- kcnk1b: (Larval:Protruding-mouth, RNA in situ) PMID:27103460
- kcnk2a (potassium two pore domain channel subfamily K member 2a): (Larval:Day 4, RNA in situ) PMID:30333618
- kcnk2b: (Larval:Day 4, RNA in situ) PMID:30333618
- kcnk5a: (Adult, RT-PCR) PMID:24453984
- kcnk5b: (Adult, RNA-seq) PMID:41456616
- kcnma1a: (Adult, RNA-seq) PMID:34083748
- kcnmb3: (Hatching:Long-pec, RNA in situ) PMID:33728688
- kcnn1b: (Adult, immunohistochemistry) PMID:24060674; (Larval:Protruding-mouth, RNA in situ) PMID:33728688
- kcnq1.1: (Adult, RT-PCR) PMID:24555524
- kcnq2a: (Adult, RT-PCR) PMID:24555524
- kcnq2b: (Adult, RT-PCR) PMID:24555524
- kcnq3: (Adult, RT-PCR) PMID:24555524
- kcnq4: (Adult, western) PMID:24555524; (Adult, RT-PCR) PMID:24555524
- kcnq5b (potassium voltage-gated channel subfamily Q member 5b): (Adult, RNA-seq) PMID:41456616; (Adult, RT-PCR) PMID:24555524
- kcnt2a: (Hatching:Long-pec, RNA in situ) PMID:33728688; (Larval:Protruding-mouth, RNA in situ) PMID:33728688
- kctd10: (Adult, RT-PCR) PMID:24705121; (Pharyngula:Prim-5, RNA in situ) PMID:24430697; 3 more
- kctd12.1: (Juvenile:Days 30-44, RT-PCR) PMID:24046318
- kctd13: (Pharyngula:Prim-5, RNA in situ) PMID:22566537
- kdm1a: (Larval:Protruding-mouth, RNA in situ) PMID:25337119; (Hatching:Long-pec, RNA in situ) PMID:25337119
- kdm5c: (Pharyngula:Prim-5, RNA in situ) PMID:17320160
- kdm6a: (Hatching:Long-pec, RNA in situ) PMID:23354975; (Larval:Protruding-mouth, RNA in situ) PMID:23354975; 1 more
- kdm6ba: (Pharyngula:Prim-5, RNA in situ) PMID:28372944
- kdm6bb: (Pharyngula:Prim-5, RNA in situ) PMID:28372944
- kdm7aa: (Pharyngula:Prim-5, RNA in situ) PMID:20194436; (Larval:Protruding-mouth, RNA in situ) PMID:20194436; 1 more
- kdm7ab: (Larval:Protruding-mouth, RNA in situ) PMID:20194436; (Pharyngula:Prim-5, RNA in situ) PMID:20194436; 1 more
- kdrl: (Pharyngula:Prim-5, RNA in situ) PMID:22057990; (Pharyngula:Prim-5, RT-PCR) PMID:31064821; 1 more
- keap1a: (Adult, RT-PCR) PMID:18057000
- keap1b: (Adult, RT-PCR) PMID:18057000
- khdrbs1a: (Segmentation:14-19 somites, RNA in situ); (Hatching:Long-pec, RNA in situ); 9 more
- khdrbs1b: (Pharyngula:Prim-25, RNA in situ); (Segmentation:14-19 somites, RNA in situ); 8 more
- khdrbs2: (Adult, RT-PCR) PMID:29354154
- khdrbs3 (KH RNA binding domain containing, signal transduction associated 3): (Adult, RT-PCR) PMID:29354154
- kiaa0319: (Adult, RT-PCR) PMID:30950042; (Pharyngula:Prim-5, RNA in situ) PMID:30950042; 1 more
- kiaa0319l: (Pharyngula:Prim-5, RNA in situ) PMID:30950042
- kiaa0513: (Hatching:Long-pec, RNA in situ); (Pharyngula:High-pec, RNA in situ)
- kif11: (Adult, RT-PCR) PMID:36513626
- kif15: (Hatching:Long-pec, RNA in situ); (Pharyngula:High-pec, RNA in situ); 1 more
- kif21a: (Adult, RT-PCR) PMID:37932480
- kif22: (Pharyngula:Prim-5, RNA in situ) PMID:22566537
- kif3a: (Adult, RT-PCR) PMID:27470972
- kif5aa: (Larval:Protruding-mouth, RNA in situ) PMID:26076409; (Pharyngula:Prim-5, RNA in situ) PMID:26076409; 1 more
- kif5ab: (Adult, RT-PCR) PMID:23684767
- kif5ba: (Adult, RT-PCR) PMID:23684767
- kif5bb: (Adult, RT-PCR) PMID:23684767
- kif5c: (Adult, RT-PCR) PMID:23684767
- kif6: (Adult, RT-PCR) PMID:25283277
- kifbp: (Pharyngula:Prim-5, RNA in situ) PMID:20621975
- kirrel1a: (Hatching:Long-pec, RNA in situ); (Pharyngula:High-pec, RNA in situ)
- kirrel1b: (Larval:Day 4, RNA in situ) PMID:20233749
- kirrel2: (Pharyngula:Prim-25, RNA in situ) PMID:22099175; (Larval:Protruding-mouth, RNA in situ) PMID:20233749; 2 more
- kiss1: (Pharyngula:High-pec, RT-PCR) PMID:18927220; (Juvenile:Days 30-44, RT-PCR) PMID:18509165; 23 more
- kiss1ra: (Larval:Days 21-29, RT-PCR) PMID:18509165; (Juvenile:Days 45-89, RT-PCR) PMID:22689988; 6 more
- kiss1rb: (Larval:Days 14-20, RT-PCR) PMID:18509165; (Juvenile:Days 30-44, RT-PCR) PMID:18509165; 5 more
- kiss2: (Larval:Day 5, RT-PCR) PMID:18927220; (Larval:Days 7-13, RT-PCR) PMID:18927220; 18 more
- kita: (Adult, RT-PCR) PMID:20200213; (Larval:Protruding-mouth, immunohistochemistry) PMID:25490391
- kitb: (Larval:Day 5, immunohistochemistry) PMID:25490391; (Adult, RT-PCR) PMID:20200213
- kitlga (kit ligand a): (Adult, RT-PCR) PMID:20200213
- kitlgb: (Adult, RT-PCR) PMID:20200213
- kl (klotho): (Pharyngula:Prim-5, RNA in situ) PMID:22885518; (Adult, RT-PCR) PMID:21725870; 1 more
- klf17: (Adult, RT-PCR) PMID:35222539
- klf4: (Pharyngula:Prim-5, RNA in situ) PMID:21687630
- klf6a (KLF transcription factor 6a): (Hatching:Pec-fin, RNA in situ) PMID:20430021
- klf8: (Segmentation:10-13 somites, RNA in situ) PMID:25528982; (Hatching:Long-pec, RNA in situ) PMID:25528982; 1 more
- klhdc3l: (Pharyngula:High-pec, RNA in situ); (Larval:Day 5, RNA in situ); 1 more
- klhl40a: (Adult, RT-PCR) PMID:23746549
- klhl41a (kelch like family member 41a): (Hatching:Long-pec, RNA in situ) PMID:24268659; (Pharyngula:Prim-5, RNA in situ) PMID:24268659
- kmo (kynurenine 3-monooxygenase): (Adult, RNA-seq) PMID:41456616
- kmt2a: (Adult, RT-PCR) PMID:21155757
- kmt5aa: (Pharyngula:Prim-5, RNA in situ) PMID:21282610
- kras: (Adult, RT-PCR) PMID:18682746
- krcp: (Pharyngula:Prim-5, RNA in situ) PMID:18243489; (Pharyngula:Prim-25, RNA in situ) PMID:18243489; 1 more
- l1cama: (Pharyngula:Prim-15, RNA in situ) PMID:22715949; (Hatching:Long-pec, RNA in situ); 2 more
- lama1: (Larval:Day 4, RNA in situ) PMID:16522196; (Segmentation:14-19 somites, RNA in situ) PMID:21246659; 4 more
- lama2: (Hatching:Long-pec, RNA in situ) PMID:21246659; (Larval:Protruding-mouth, RNA in situ) PMID:21246659; 1 more
- lama3: (Larval:Protruding-mouth, RNA in situ) PMID:21246659; (Hatching:Long-pec, RNA in situ) PMID:21246659; 1 more
- lama4: (Larval:Protruding-mouth, RNA in situ) PMID:21246659; (Pharyngula:Prim-5, RNA in situ) PMID:21246659; 2 more
- lama5 (laminin subunit alpha 5): (Pharyngula:Prim-5, RNA in situ) PMID:21246659; (Hatching:Long-pec, RNA in situ) PMID:21246659; 1 more
- lamb1a: (Pharyngula:Prim-5, RNA in situ) PMID:21246659; (Larval:Protruding-mouth, RNA in situ) PMID:21246659; 1 more
- lamb1b: (Hatching:Long-pec, RNA in situ) PMID:21246659; (Larval:Protruding-mouth, RNA in situ) PMID:21246659; 1 more
- lamb2: (Hatching:Long-pec, RNA in situ) PMID:21246659; (Larval:Protruding-mouth, RNA in situ) PMID:21246659; 1 more
- lamb2l: (Segmentation:14-19 somites, RNA in situ) PMID:21246659; (Pharyngula:Prim-5, RNA in situ) PMID:21246659
- lamb4 (laminin subunit beta 4): (Hatching:Long-pec, RNA in situ) PMID:21246659; (Pharyngula:Prim-5, RNA in situ) PMID:21246659; 1 more
- lamc1: (Larval:Protruding-mouth, RNA in situ) PMID:21246659; (Pharyngula:Prim-5, RNA in situ) PMID:21246659; 1 more
- lamc3 (laminin subunit gamma 3): (Hatching:Long-pec, RNA in situ) PMID:21246659
- lamp1a: (Adult, RT-PCR) PMID:34188220
- lamp1b: (Adult, RT-PCR) PMID:34188220
- larp7: (Segmentation:26+ somites, RNA in situ) PMID:19416841
- lasp1: (Adult, western) PMID:36672776; (Adult, immunohistochemistry) PMID:36672776
- lats1: (Adult, RT-PCR) PMID:19842174; (Hatching:Long-pec, RNA in situ) PMID:19842174
- lats2: (Segmentation:14-19 somites, RNA in situ) PMID:19842174; (Adult, RT-PCR) PMID:19842174; 2 more
- lbh: (Pharyngula:Prim-25, RNA in situ) PMID:25999792; (Adult, western) PMID:25999792; 4 more
- lbhl: (Pharyngula:Prim-15, RNA in situ) PMID:25999792; (Adult, western) PMID:25999792; 3 more
- lbr: (Segmentation:20-25 somites, RNA in situ); (Larval:Protruding-mouth, RNA in situ)
- lcp1: (Hatching:Pec-fin, immunohistochemistry) PMID:32398256; (Larval:Protruding-mouth, RNA in situ) PMID:32398256; 2 more
- ldb1a: (Adult, RT-PCR) PMID:16815859; (Adult, western) PMID:16815859
- ldb3a: (Larval:Day 5, RNA in situ) PMID:16982050
- ldha: (Pharyngula:Prim-5, RNA in situ) PMID:29913146; (Larval:Day 4, RNA in situ) PMID:29913146; 2 more
- ldhba: (Adult, mass spec) PMID:24123299
- ldlra: (Adult, RNA-seq) PMID:39551948
- ldlrb: (Adult, RNA-seq) PMID:39551948
- lef1: (Larval:Protruding-mouth, RNA in situ) PMID:28837622; (Hatching:Long-pec, RNA in situ) PMID:32623786
- leo1: (Pharyngula:Prim-5, RNA in situ) PMID:20178782; (Segmentation:10-13 somites, RNA in situ) PMID:20178782; 1 more
- lepa: (Adult, RT-PCR) PMID:22841760; (Adult, RT-PCR) PMID:20692259
- lepr: (Adult, RT-PCR) PMID:19941865
- letm1 (leucine zipper and EF-hand containing transmembrane protein 1): (Adult, RT-PCR) PMID:35697381
- lft1: (Segmentation:20-25 somites, RNA in situ) PMID:18045845; (Segmentation:20-25 somites, RNA in situ) PMID:15084283; 1 more
- lgals1l1: (Adult, RT-PCR) PMID:14693912
- lgals2a: (Adult, RT-PCR) PMID:14693912
- lgals3a: (Adult, RT-PCR) PMID:33986646
- lgals3b: (Adult, RT-PCR) PMID:14693912
- lgals3bp.1: (Adult, mass spec) PMID:36285351
- lgals3bp.2: (Adult, mass spec) PMID:36285351
- lgals9l1: (Adult, RT-PCR) PMID:14693912
- lgi1a: (Adult, RNA-seq) PMID:34083748; (Juvenile:Days 30-44, RT-PCR) PMID:22053218
- lgi1b: (Juvenile:Days 30-44, RT-PCR) PMID:22053218
- lhb: (Adult, RT-PCR) PMID:31301284; (Adult, RT-PCR) PMID:26157069; 1 more
- lhx1a: (Pharyngula:Prim-5, RNA in situ) PMID:17088561
- lhx4: (Pharyngula:Prim-5, RNA in situ) PMID:25231761
- lhx8a: (Adult, RNA in situ) PMID:19646228; (Adult, RT-PCR) PMID:19646228
- lhx9: (Pharyngula:Prim-5, RNA in situ) PMID:25725064
- lifrb: (Adult, RT-PCR) PMID:18201692
- lin7a: (Larval:Day 4, RNA in situ) PMID:16109407
- lin7b (lin-7 cell polarity scaffold B): (Larval:Day 4, RNA in situ) PMID:16109407
- lin7c: (Larval:Day 4, RNA in situ) PMID:16109407
- linc-arid4a: (Pharyngula:Prim-5, RNA in situ) PMID:22196729
- linc-epb41l4a: (Larval:Protruding-mouth, RNA in situ) PMID:22196729; (Adult, RT-PCR) PMID:29483647
- linc-trpc7b: (Larval:Protruding-mouth, RNA in situ) PMID:22196729; (Pharyngula:Prim-5, RNA in situ) PMID:22196729
- linc.sox4a: (Adult, RT-PCR) PMID:31043511
- linc.thor: (Adult, RT-PCR) PMID:29245011
- lingo1a: (Larval:Day 5, RNA in situ); (Pharyngula:High-pec, RNA in situ); 1 more
- lingo1b: (Larval:Day 5, RNA in situ)
- lipca (lipase C, hepatic type a): (Adult, RT-PCR) PMID:24905963
- lmna: (Adult, western) PMID:21479207; (Adult, RT-PCR) PMID:21479207
- lmx1a: (Larval:Protruding-mouth, RNA in situ) PMID:23942840; (Hatching:Long-pec, RNA in situ) PMID:23942840
- lmx1bb: (Hatching:Long-pec, RNA in situ) PMID:31127312
- lnc.cnib1: (Larval:Protruding-mouth, RNA in situ) PMID:31127312
- lnc.tie1: (Pharyngula:Prim-5, RNA in situ) PMID:19880500
- lnx2b: (Segmentation:14-19 somites, RNA in situ) PMID:19668196; (Segmentation:20-25 somites, RNA in situ) PMID:19668196; 1 more
- loxa: (Hatching:Long-pec, RNA in situ) PMID:18467084; (Larval:Protruding-mouth, RNA in situ) PMID:18467084
- lpar1 (lysophosphatidic acid receptor 1): (Adult, RT-PCR) PMID:18606866; (Pharyngula:Prim-15, RNA in situ) PMID:18606866
- lrfn1: (Pharyngula:High-pec, RNA in situ); (Hatching:Long-pec, RNA in situ); 2 more
- lrfn2a: (Larval:Day 5, RNA in situ); (Pharyngula:High-pec, RNA in situ); 1 more
- lrfn5a: (Larval:Day 5, RNA in situ)
- lrig3: (Pharyngula:Prim-5, RNA in situ) PMID:18287203
- lrrc23: (Larval:Protruding-mouth, RNA in situ) PMID:29475374
- lrrc24: (Segmentation:20-25 somites, RNA in situ); (Segmentation:26+ somites, RNA in situ); 5 more
- lrrc4ca: (Pharyngula:Prim-15, RNA in situ); (Hatching:Long-pec, RNA in situ); 2 more
- lrrk2: (Pharyngula:Prim-5, RNA in situ) PMID:20421934; (Larval:Day 6, RNA in situ) PMID:20421934; 4 more
- lrrn3a: (Larval:Day 5, RNA in situ); (Hatching:Long-pec, RNA in situ); 1 more
- lrrtm2: (Hatching:Long-pec, RNA in situ); (Larval:Day 5, RNA in situ); 1 more
- lrrtm4l1: (Pharyngula:Prim-15, RNA in situ); (Pharyngula:Prim-25, RNA in situ); 2 more
- lrtm2a: (Pharyngula:High-pec, RNA in situ); (Hatching:Long-pec, RNA in situ); 3 more
- lsm12b: (Larval:Days 7-13, RNA in situ) PMID:26891128; (Hatching:Long-pec, RNA in situ) PMID:26891128
- lsm7: (Hatching:Long-pec, RNA in situ) PMID:35047835; (Pharyngula:Prim-5, RNA in situ) PMID:35047835
- lss (lanosterol synthase (2,3-oxidosqualene-lanosterol cyclase)): (Larval:Day 5, RT-PCR) PMID:37119330; (Adult, RT-PCR) PMID:24357328
- lta: (Adult, RT-PCR) PMID:24269726
- ltbp1: (Pharyngula:Prim-5, RNA in situ) PMID:35320333; (Larval:Protruding-mouth, RNA in situ) PMID:35320333
- lum: (Adult, RT-PCR) PMID:20551313; (Pharyngula:Prim-5, RNA in situ) PMID:20551313
- ly6m1: (Larval:Protruding-mouth, RNA in situ) PMID:26113395; (Larval:Day 5, RNA in situ) PMID:26113395; 3 more
- ly6m3: (Hatching:Long-pec, RNA in situ) PMID:26113395; (Larval:Day 5, RNA in situ) PMID:26113395; 3 more
- ly6m4: (Pharyngula:Prim-5, RNA in situ) PMID:26113395; (Larval:Day 5, RNA in situ) PMID:26113395; 3 more
- ly6m5: (Larval:Day 5, RNA in situ) PMID:26113395; (Larval:Day 4, RNA in situ) PMID:26113395; 3 more
- ly6m6 (lymphocyte antigen 6 family member M6): (Larval:Day 5, RNA in situ) PMID:26113395; (Larval:Protruding-mouth, RNA in situ) PMID:26113395; 3 more
- ly6m7: (Larval:Day 5, RNA in situ) PMID:26113395; (Larval:Day 4, RNA in situ) PMID:26113395; 3 more
- ly86 (lymphocyte antigen 86): (Adult, RT-PCR) PMID:27402697; (Adult, RT-PCR) PMID:25681741
- lyve1b: (Larval:Day 4, RNA in situ) PMID:19287381
- lyz: (Adult, RT-PCR) PMID:36334699
- lztfl1: (Juvenile:Days 45-89, RT-PCR) PMID:31293455
- m17: (Adult, RT-PCR) PMID:18201692; (Adult, RT-PCR) PMID:17307004; 1 more
- mab21l2: (Larval:Day 4, RNA in situ) PMID:36576422; (Hatching:Long-pec, RNA in situ) PMID:36576422; 1 more
- macroh2a2: (Pharyngula:Prim-5, RNA in situ) PMID:19734898
- mafa: (Adult, RT-PCR) PMID:34236575
- mafb: (Pharyngula:Prim-25, RNA in situ); (Larval:Protruding-mouth, RNA in situ); 2 more
- mafga: (Pharyngula:Prim-25, RNA in situ); (Segmentation:20-25 somites, RNA in situ); 5 more
- mag: (Larval:Day 5, RNA in situ); (Larval:Day 5, RNA in situ) PMID:20692250; 1 more
- mak (male germ cell-associated kinase): (Hatching:Long-pec, RNA in situ) PMID:38813692
- malat1: (Larval:Protruding-mouth, RNA in situ) PMID:22196729; (Pharyngula:Prim-5, RNA in situ) PMID:22196729; 3 more
- manf: (Adult, RT-PCR) PMID:39388214; (Adult, RT-PCR) PMID:22898306; 2 more
- maoa: (Adult, RT-PCR) PMID:28951000; (Adult, RT-PCR) PMID:34881779; 2 more
- map1lc3b: (Adult, RT-PCR) PMID:22580284; (Adult, western) PMID:22290406
- map2 (microtubule-associated protein 2): (Hatching:Long-pec, RT-PCR) PMID:25948585; (Hatching:Long-pec, RNA in situ) PMID:37416774; 2 more
- map2k2b: (Adult, RNA-seq) PMID:37065761; (Adult, RT-PCR) PMID:37065761
- map4l: (Adult, RT-PCR) PMID:17937501
- mapda: (Adult, RT-PCR) PMID:21907764; (Adult, RT-PCR) PMID:17950365
- mapk10: (Hatching:Long-pec, RNA in situ) PMID:32421721; (Larval:Day 5, RT-PCR) PMID:41186735; 2 more
- mapk14a: (Segmentation:14-19 somites, RNA in situ) PMID:21159776
- mapk3: (Pharyngula:Prim-5, RNA in situ) PMID:22566537
- mapk7: (Pharyngula:Prim-15, RNA in situ) PMID:37256363; (Hatching:Long-pec, RNA in situ) PMID:37256363
- mapk8ip2: (Larval:Day 5, RT-PCR) PMID:41186735
- mapk9: (Pharyngula:Prim-5, RNA in situ) PMID:32421721; (Hatching:Long-pec, RNA in situ) PMID:32421721
- mapkbp1: (Larval:Protruding-mouth, RNA in situ) PMID:28089251; (Hatching:Long-pec, RNA in situ) PMID:28089251
- mapta: (Adult, RT-PCR) PMID:25359609; (Hatching:Long-pec, RNA in situ) PMID:19584432; 1 more
- maptb: (Adult, RT-PCR) PMID:37086862; (Adult, RT-PCR) PMID:25359609; 1 more
- marchf8: (Pharyngula:Prim-5, RNA in situ) PMID:24752240; (Hatching:Long-pec, RNA in situ) PMID:24752240
- marcksa: (Adult, RT-PCR) PMID:27554589
- marcksb: (Adult, RT-PCR) PMID:27554589
- marcksl1a: (Adult, RT-PCR) PMID:27554589
- marcksl1b: (Adult, RT-PCR) PMID:27554589
- matr3l1.2: (Larval:Protruding-mouth, RNA in situ) PMID:30165106; (Larval:Day 4, RNA in situ) PMID:30165106; 1 more
- maza: (Adult, RT-PCR) PMID:34236575; (Pharyngula:Prim-5, RNA in situ) PMID:22566537
- mb: (Adult, RNA in situ) PMID:19218513; (Adult, immunohistochemistry) PMID:19218513; 1 more
- mbnl1: (Adult, RT-PCR) PMID:18606240
- mbnl2: (Adult, RT-PCR) PMID:18606240
- mbnl3: (Adult, RT-PCR) PMID:18606240
- mboat4: (Adult, RT-PCR) PMID:26226634; (Adult, RT-PCR) PMID:31673996
- mbpa: (Larval:Day 5, RNA in situ) PMID:20692250; (Juvenile:Days 30-44, RT-PCR) PMID:37183607; 12 more
- mbpb: (Larval:Days 21-29, RT-PCR) PMID:37183607; (Larval:Protruding-mouth, RNA in situ) PMID:37416774; 4 more
- mbtps1: (Adult, RT-PCR) PMID:24178295
- mc1r: (Adult, RT-PCR) PMID:28317906; (Adult, RT-PCR) PMID:17707598; 1 more
- mc3r: (Adult, RT-PCR) PMID:28317906
- mc4r: (Adult, RT-PCR) PMID:20692259; (Adult, RT-PCR) PMID:31882937; 4 more
- mcama: (Hatching:Long-pec, RNA in situ); (Pharyngula:High-pec, RNA in situ)
- mcf2la: (Pharyngula:Prim-5, RNA in situ) PMID:23159952; (Larval:Protruding-mouth, RNA in situ) PMID:23159952; 1 more
- mcl1b: (Adult, RT-PCR) PMID:16888646
- mcm3: (Hatching:Long-pec, RNA in situ) PMID:23737474
- mcm4: (Pharyngula:Prim-25, RNA in situ); (Larval:Protruding-mouth, RNA in situ); 1 more
- mcoln1a: (Adult, RT-PCR) PMID:23585356
- mcoln1b: (Adult, RT-PCR) PMID:23585356
- mcrs1: (Hatching:Pec-fin, RNA in situ) PMID:27263857; (Hatching:Long-pec, RNA in situ) PMID:27263857; 1 more
- mcu: (Larval:Protruding-mouth, RNA in situ) PMID:27859782; (Larval:Protruding-mouth, RNA in situ) PMID:31548178; 2 more
- mdh2: (Adult, mass spec) PMID:24123299
- mdkb: (Segmentation:14-19 somites, RNA in situ) PMID:18058915; (Segmentation:14-19 somites, RNA in situ); 3 more
- mdm2: (Adult, RT-PCR) PMID:33279959
- mdm4: (Adult, RT-PCR) PMID:33279959
- mecom: (Segmentation:26+ somites, RNA in situ) PMID:27638855; (Pharyngula:Prim-15, RNA in situ) PMID:27638855
- mecp2: (Hatching:Long-pec, immunohistochemistry) PMID:25948585; (Adult, RT-PCR) PMID:34881779; 3 more
- med11: (Pharyngula:Prim-5, RNA in situ) PMID:36001086
- med17: (Larval:Protruding-mouth, RNA in situ) PMID:40745490
- med29: (Larval:Protruding-mouth, RNA in situ) PMID:40745490
- mef2ca: (Adult, RT-PCR) PMID:26705761
- mef2cb: (Adult, RT-PCR) PMID:26705761
- mep1a.1: (Adult, RT-PCR) PMID:17516848
- mep1a.2: (Adult, RT-PCR) PMID:17516848
- mep1ba: (Adult, RT-PCR) PMID:17516848
- mepcea: (Segmentation:26+ somites, RNA in situ) PMID:19416841
- met: (Pharyngula:Prim-25, RNA in situ) PMID:19035351
- metap1: (Hatching:Long-pec, RNA in situ); (Pharyngula:High-pec, RNA in situ)
- metap2b: (Pharyngula:Prim-15, RNA in situ) PMID:21937698; (Pharyngula:Prim-5, RNA in situ) PMID:21937698
- metrn: (Pharyngula:Prim-25, RNA in situ); (Hatching:Long-pec, RNA in situ); 1 more
- mettl13: (Adult, RT-PCR) PMID:36553541; (Hatching:Long-pec, RNA in situ) PMID:29408807
- mettl3 (methyltransferase like 3): (Adult, RT-PCR) PMID:29196300
- mex3a (mex-3 RNA binding family member A): (Larval:Protruding-mouth, RNA in situ) PMID:25059688
- mfap4.1 (microfibril associated protein 4, tandem duplicate 1): (Larval:Protruding-mouth, RNA in situ) PMID:26774477
- mfap4.4: (Hatching:Long-pec, RNA in situ) PMID:32709934; (Pharyngula:Prim-5, RNA in situ) PMID:32709934
- mfn1b: (Adult, RT-PCR) PMID:33670667
- mfn2 (mitofusin 2): (Pharyngula:Prim-5, RNA in situ) PMID:20951042
- mgaa: (Pharyngula:Prim-5, RNA in situ) PMID:20044811
- mgat1b: (Adult, RT-PCR) PMID:37998752
- mgat5: (Pharyngula:Prim-5, RNA in situ) PMID:27795824; (Larval:Day 5, RNA in situ) PMID:27795824
- mgst1.1: (Adult, RT-PCR) PMID:25461745
- mgst1.2: (Adult, RT-PCR) PMID:25461745
- mgst2: (Adult, RT-PCR) PMID:25461745
- mgst3a: (Adult, RT-PCR) PMID:25461745
- mgst3b: (Adult, RT-PCR) PMID:25461745
- mib1 (MIB E3 ubiquitin protein ligase 1): (Segmentation:26+ somites, RNA in situ) PMID:17331493
- mical3a: (Larval:Protruding-mouth, RNA in situ) PMID:21035094; (Hatching:Long-pec, RNA in situ) PMID:21035094; 1 more
- micall1a: (Pharyngula:Prim-5, RNA in situ) PMID:21035094; (Larval:Protruding-mouth, RNA in situ) PMID:21035094
- micall2b: (Larval:Protruding-mouth, RNA in situ) PMID:21035094
- mid1ip1a: (Pharyngula:Prim-5, RNA in situ) PMID:19439512
- mid1ip1b: (Hatching:Pec-fin, RNA in situ) PMID:30174135; (Hatching:Long-pec, RNA in situ) PMID:30174135; 7 more
- mid2: (Adult, RT-PCR) PMID:21789205
- midn (midnolin): (Hatching:Long-pec, RNA in situ); (Pharyngula:High-pec, RNA in situ)
- mif: (Adult, RT-PCR) PMID:18068224
- mir101a: (Adult, RNA-seq) PMID:35020925
- mir101b (microRNA 101b): (Adult, RNA-seq) PMID:35020925
- mir10585: (Adult, RNA-seq) PMID:35020925
- mir107b: (Adult, RNA-seq) PMID:35020925
- mir10965-2: (Adult, RNA-seq) PMID:35020925
- mir10a (microRNA 10a): (Adult, RNA-seq) PMID:35020925
- mir10c: (Adult, RNA-seq) PMID:35020925
- mir10d (microRNA 10d): (Adult, RNA-seq) PMID:35020925
- mir122: (Adult, RNA-seq) PMID:35020925
- mir125c: (Adult, RNA-seq) PMID:35020925
- mir1306: (Adult, RNA-seq) PMID:35020925
- mir130b: (Adult, RNA-seq) PMID:35020925
- mir133b: (Adult, RNA-seq) PMID:35020925
- mir133c: (Adult, RNA-seq) PMID:35020925
- mir135b: (Adult, RNA-seq) PMID:35020925
- mir1388 (microRNA 1388): (Adult, RNA-seq) PMID:35020925
- mir140: (Adult, RNA-seq) PMID:35020925
- mir141: (Adult, RNA-seq) PMID:35020925
- mir144: (Adult, RNA-seq) PMID:35020925

Identifier: ZFA:0000008
Parent terms: is a anatomical entity; is a cavitated compound organ; part of central nervous system
Child terms with annotated genes: hindbrain (2425); midbrain hindbrain boundary (528); brain vasculature (39); forebrain (3141); midbrain (2522); choroidal fissure (38); forebrain midbrain boundary (24); choroid plexus (13); cephalic flexure (1); supraoptic tract (4); brain nucleus (462); granule cell (41)
